Organism: Candida dubliniensis CD36
Source: Gene Ontology annotations
Aspect: biological process
Evidence codes: IEA electronic annotation

Genes annotated directly (2):
- TOP2 (DNA topoisomerase 2): acts upstream of or within, IEA
- SKP1 (SCF ubiquitin ligase subunit): acts upstream of or within, IEA

GO term: resolution of meiotic recombination intermediates
The cleavage and rejoining of intermediates, such as Holliday junctions, formed during meiotic recombination to produce two intact molecules in which genetic material has been exchanged.
Identifier: GO:0000712
Parent terms: is a meiosis I cell cycle process; part of reciprocal meiotic recombination
